GOMF_LAMIN_BINDING
Homo sapiens, MSigDB 2026.2.Hs, GO molecular function

lamin binding

Exact source: GO:0005521

Members (17):
AKAP8L, BNIP3L, DMD, IFI27, LBR, NARF, PKP1, PLCB1, PPP1CC, PRNP, SHMT1, SUN1, SUN2, SYNE1, TMEM201, TMPO, TOR1AIP1
